Organism: Rattus norvegicus
Source: NCI-Nature Pathway Interaction Database, Enrichment Map gene sets
Note: members projected from human orthologs

Genes (59):
- Akap1 (A-kinase anchoring protein 1)
- Akt1 (AKT serine/threonine kinase 1)
- Arf1 (ARF GTPase 1)
- Braf (B-Raf proto-oncogene, serine/threonine kinase)
- Camkk2 (calcium/calmodulin-dependent protein kinase kinase 2)
- Cav1 (caveolin 1)
- Cbl (Cbl proto-oncogene)
- Cdh5 (cadherin 5)
- Ctnna1 (catenin alpha 1)
- Ctnnb1 (catenin beta 1)
- Dnm2 (dynamin 2)
- Fbxw11 (F-box and WD repeat domain containing 11)
- Fes (FES proto-oncogene, tyrosine kinase)
- Flt1 (Fms related receptor tyrosine kinase 1)
- Fyn (FYN proto-oncogene, Src family tyrosine kinase)
- Gab1 (GRB2-associated binding protein 1)
- Grb10 (growth factor receptor bound protein 10)
- Grb2 (growth factor receptor bound protein 2)
- Hgs (hepatocyte growth factor-regulated tyrosine kinase substrate)
- Hsp90aa1 (heat shock protein 90 alpha family class A member 1)
- Hsp90ab1 (heat shock protein 90 alpha family class B member 1)
- Iqgap1 (IQ motif containing GTPase activating protein 1)
- Itgav (integrin subunit alpha V)
- Map2k1 (mitogen activated protein kinase kinase 1)
- Map2k2 (mitogen activated protein kinase kinase 2)
- Map2k3 (mitogen activated protein kinase kinase 3)
- Map2k6 (mitogen-activated protein kinase kinase 6)
- Mapk1 (mitogen activated protein kinase 1)
- Mapk11 (mitogen-activated protein kinase 11)
- Mapk14 (mitogen activated protein kinase 14)
- Mapk3 (mitogen activated protein kinase 3)
- Mapkapk2 (MAPK activated protein kinase 2)
- Myof (myoferlin)
- Nck1 (NCK adaptor protein 1)
- Nck2 (NCK adaptor protein 2)
- Nedd4 (NEDD4 E3 ubiquitin protein ligase)
- Nos3 (nitric oxide synthase 3)
- Pak2 (p21 (RAC1) activated kinase 2)
- Pdpk1 (3-phosphoinositide dependent protein kinase-1)
- Pik3r1 (phosphoinositide-3-kinase regulatory subunit 1)
- Plcg1 (phospholipase C, gamma 1)
- Prkaca (protein kinase cAMP-activated catalytic subunit alpha)
- Prkca (protein kinase C, alpha)
- Prkcb (protein kinase C, beta)
- Prkcd (protein kinase C, delta)
- Ptk2 (protein tyrosine kinase 2)
- Ptk2b (protein tyrosine kinase 2 beta)
- Ptpn11 (protein tyrosine phosphatase, non-receptor type 11)
- Ptpn2 (protein tyrosine phosphatase, non-receptor type 2)
- Ptpn6 (protein tyrosine phosphatase, non-receptor type 6)
- Ptprj (protein tyrosine phosphatase, receptor type, J)
- Pxn (paxillin)
- Raf1 (Raf-1 proto-oncogene, serine/threonine kinase)
- Rhoa (ras homolog family member A)
- Sh2d2a (SH2 domain containing 2A)
- Src (SRC proto-oncogene, non-receptor tyrosine kinase)
- Vcl (vinculin)
- Vegfa (vascular endothelial growth factor A)
- Vtn (vitronectin)

Pathway: Signaling events mediated by VEGFR1 and VEGFR2
